GO term: thymic T cell selection
Species: Sus scrofa
Database: Gene Ontology annotations
Description: The process of T cell selection that occurs in the thymus.
Identifier: GO:0045061
Synonyms: thymic T lymphocyte selection; thymic T-cell selection; thymic T-lymphocyte selection
Parent terms: is a T cell selection; part of T cell differentiation in thymus
Child terms with annotated genes: positive thymic T cell selection (4); negative thymic T cell selection (3)
Aspect: biological process
Evidence codes: IEA electronic annotation

Genes annotated directly (1):
- JAG2 (jagged canonical Notch ligand 2): involved in, IEA

Further genes annotated to more specific terms (6):
- CD3D (CD3 delta subunit of T-cell receptor complex)
- AIRE (autoimmune regulator)
- CD3E (CD3 epsilon subunit of T-cell receptor complex)
- CD3G (CD3 gamma subunit of T-cell receptor complex)
- SHH (sonic hedgehog signaling molecule)
- GLI3 (GLI family zinc finger 3)
